Organism: Mus musculus
Source: miEAA, Cellular miRNAome Highly expressed mature

microRNAs (12):
mmu-let-7c-5p, mmu-let-7f-5p, mmu-miR-100-5p, mmu-miR-10b-5p, mmu-miR-125b-5p, mmu-miR-127-3p, mmu-miR-143-3p, mmu-miR-199a-3p, mmu-miR-21a-5p, mmu-miR-22-3p, mmu-miR-27a-3p, mmu-miR-99b-5p

microRNA set: Highly expressed in Osteocyte
